Organism: Homo sapiens
Source: Human Protein Atlas (part 4 of 4)

Genes, continued:
SEC22A SEC22B SEC22C SEC23A SEC23B SEC23IP SEC24A SEC24B SEC24C SEC24D SEC31A SEC31B SECISBP2 SECISBP2L SEH1L SEL1L SEL1L2 SEL1L3 SELE SELENBP1 SELENOF SELENOH SELENOM SELENON SELENOO
SELENOV SELENOW SELL SELP SEM1 SEMA3B SEMA3D SEMA3F SEMA4A SEMA4B SEMA4C SEMA4D SEMA4F SEMA4G SEMA5A SEMA6A SEMA6D SENP1 SENP2 SENP3 SENP5 SENP6 SENP7 SENP8 SEPHS1
SEPHS2 SEPSECS SEPTIN1 SEPTIN10 SEPTIN11 SEPTIN12 SEPTIN14 SEPTIN2 SEPTIN3 SEPTIN4 SEPTIN5 SEPTIN6 SEPTIN7 SEPTIN8 SEPTIN9 SERAC1 SERBP1 SERF1A SERF1B SERF2 SERGEF SERHL2 SERP1 SERP2 SERPINA1
SERPINA10 SERPINA2 SERPINA3 SERPINA9 SERPINB1 SERPINB10 SERPINB11 SERPINB12 SERPINB13 SERPINB2 SERPINB3 SERPINB4 SERPINB5 SERPINB6 SERPINB7 SERPINB8 SERPINB9 SERPINF1 SERPING1 SERPINH1 SERPINI1 SERTAD1 SERTAD2 SERTAD3 SERTAD4
SESN1 SESN2 SESN3 SESTD1 SET SETBP1 SETD1A SETD1B SETD2 SETD3 SETD4 SETD5 SETD6 SETD7 SETD9 SETDB1 SETDB2 SETMAR SETSIP SETX SEZ6 SEZ6L2 SF1 SF3A1 SF3A2
SF3A3 SF3B1 SF3B2 SF3B3 SF3B4 SF3B5 SF3B6 SFI1 SFMBT1 SFMBT2 SFN SFPQ SFR1 SFRP1 SFRP4 SFSWAP SFTA2 SFTPB SFTPC SFXN1 SFXN2 SFXN4 SFXN5 SGCA SGCE
SGF29 SGIP1 SGK1 SGK2 SGK3 SGMS1 SGMS2 SGO1 SGO2 SGPL1 SGSH SGSM1 SGSM2 SGSM3 SGTA SGTB SH2B1 SH2B2 SH2B3 SH2D1A SH2D1B SH2D2A SH2D3A SH2D3C SH2D4A
SH2D4B SH2D5 SH2D6 SH2D7 SH3BGR SH3BGRL SH3BGRL2 SH3BGRL3 SH3BP1 SH3BP2 SH3BP4 SH3BP5 SH3BP5L SH3D19 SH3GL1 SH3GL2 SH3GL3 SH3GLB1 SH3GLB2 SH3KBP1 SH3PXD2A SH3PXD2B SH3RF1 SH3RF2 SH3RF3
SH3TC1 SH3TC2 SH3YL1 SHANK1 SHANK2 SHANK3 SHARPIN SHB SHBG SHC1 SHC2 SHC3 SHC4 SHCBP1 SHCBP1L SHD SHE SHF SHFL SHH SHISA5 SHKBP1 SHLD1 SHLD2 SHLD3
SHMT1 SHMT2 SHOC1 SHOC2 SHOX SHOX2 SHPK SHPRH SHQ1 SHROOM1 SHROOM2 SHROOM3 SHROOM4 SHTN1 SIAE SIAH1 SIAH2 SIAH3 SIDT2 SIGIRR SIGLEC1 SIGLEC10 SIGLEC16 SIGLEC7 SIGLECL1
SIGMAR1 SIK1 SIK3 SIKE1 SIL1 SIM1 SIM2 SIMC1 SIN3A SIN3B SINHCAF SIPA1 SIPA1L1 SIPA1L2 SIPA1L3 SIRAL1 SIRAL2 SIRPB1 SIRPD SIRT1 SIRT2 SIRT3 SIRT4 SIRT5 SIRT6
SIRT7 SIVA1 SIX1 SIX2 SIX3 SIX4 SIX5 SIX6 SKA1 SKA2 SKA3 SKAP1 SKAP2 SKI SKIC2 SKIC3 SKIC8 SKIDA1 SKIL SKOR1 SKOR2 SKP1 SKP2 SLA SLA2
SLAIN1 SLAIN2 SLAMF7 SLBP SLC10A3 SLC10A7 SLC11A2 SLC12A5 SLC12A6 SLC14A1 SLC16A12 SLC16A14 SLC1A2 SLC1A3 SLC1A5 SLC1A6 SLC22A1 SLC24A1 SLC24A4 SLC25A1 SLC25A10 SLC25A12 SLC25A13 SLC25A14 SLC25A15
SLC25A16 SLC25A19 SLC25A21 SLC25A23 SLC25A24 SLC25A25 SLC25A26 SLC25A27 SLC25A28 SLC25A29 SLC25A3 SLC25A30 SLC25A36 SLC25A37 SLC25A38 SLC25A39 SLC25A41 SLC25A44 SLC25A46 SLC25A48 SLC26A11 SLC26A2 SLC26A8 SLC27A1 SLC27A3
SLC27A4 SLC27A5 SLC27A6 SLC29A1 SLC2A1 SLC2A10 SLC2A14 SLC2A4RG SLC2A5 SLC30A5 SLC30A7 SLC30A8 SLC34A1 SLC35A2 SLC35B1 SLC36A1 SLC37A1 SLC37A3 SLC38A1 SLC38A10 SLC38A3 SLC38A4 SLC38A6 SLC38A8 SLC38A9
SLC39A1 SLC39A10 SLC39A11 SLC39A14 SLC39A4 SLC39A5 SLC3A1 SLC3A2 SLC40A1 SLC41A2 SLC43A3 SLC44A2 SLC44A3 SLC46A1 SLC48A1 SLC4A11 SLC4A1AP SLC4A2 SLC4A3 SLC4A4 SLC4A5 SLC51A SLC52A2 SLC5A6 SLC60A1
SLC60A2 SLC6A12 SLC6A15 SLC6A16 SLC6A8 SLC6A9 SLC7A6 SLC7A6OS SLC7A7 SLC8A1 SLC8B1 SLC9A5 SLC9A6 SLC9B1 SLC9D1 SLCO1A2 SLCO2B1 SLCO6A1 SLF1 SLF2 SLFN11 SLFN12 SLFN13 SLFN14 SLFN5
SLFNL1 SLIRP SLIT2 SLIT3 SLITRK3 SLK SLMAP SLTM SLU7 SLX1A SLX1B SLX4 SLX4IP SLX9 SMAD1 SMAD2 SMAD3 SMAD4 SMAD5 SMAD6 SMAD7 SMAD9 SMAGP SMAP1 SMAP2
SMARCA1 SMARCA2 SMARCA4 SMARCA5 SMARCAD1 SMARCAL1 SMARCB1 SMARCC1 SMARCC2 SMARCD1 SMARCD2 SMARCD3 SMARCE1 SMC1A SMC1B SMC2 SMC3 SMC4 SMC5 SMC6 SMCHD1 SMCO1 SMCP SMCR8 SMG1
SMG6 SMG7 SMG8 SMG9 SMIM1 SMIM10L1 SMIM11 SMIM14 SMIM15 SMIM17 SMIM18 SMIM19 SMIM21 SMIM23 SMIM24 SMIM29 SMIM31 SMIM36 SMIM43 SMIM7 SMIM8 SMKR1 SMN1 SMN2 SMNDC1
SMOC2 SMOX SMPD1 SMPD2 SMPD3 SMPD4 SMPDL3A SMPX SMS SMTN SMTNL1 SMTNL2 SMU1 SMUG1 SMURF1 SMURF2 SMYD1 SMYD2 SMYD3 SMYD4 SMYD5 SNAI1 SNAI2 SNAI3 SNAP23
SNAP25 SNAP29 SNAP47 SNAP91 SNAPC1 SNAPC2 SNAPC3 SNAPC4 SNAPC5 SNAPIN SNCA SNCAIP SNCB SNCG SND1 SNED1 SNF8 SNIP1 SNORC SNRK SNRNP200 SNRNP25 SNRNP27 SNRNP35 SNRNP40
SNRNP48 SNRNP70 SNRPA SNRPA1 SNRPB SNRPB2 SNRPC SNRPD1 SNRPD2 SNRPD3 SNRPE SNRPF SNRPG SNRPN SNTA1 SNTB1 SNTB2 SNTG1 SNTG2 SNTN SNU13 SNUPN SNURF SNW1 SNX1
SNX10 SNX11 SNX12 SNX14 SNX15 SNX16 SNX17 SNX18 SNX19 SNX2 SNX20 SNX21 SNX22 SNX24 SNX25 SNX27 SNX29 SNX3 SNX30 SNX31 SNX32 SNX33 SNX4 SNX5 SNX6
SNX7 SNX8 SNX9 SOBP SOCS1 SOCS2 SOCS3 SOCS4 SOCS5 SOCS6 SOCS7 SOD1 SOD2 SOFU1 SOHLH1 SOHLH2 SON SORBS1 SORBS2 SORBS3 SORCS3 SORD SORT1 SOS1 SOS2
SOWAHA SOWAHB SOWAHC SOWAHD SOX1 SOX10 SOX11 SOX12 SOX13 SOX14 SOX15 SOX17 SOX18 SOX2 SOX21 SOX3 SOX30 SOX4 SOX5 SOX6 SOX7 SOX8 SOX9 SP1 SP100
SP110 SP140 SP140L SP2 SP3 SP4 SP5 SP6 SP7 SP8 SP9 SPA17 SPAAR SPACA3 SPACA4 SPACA6 SPACA7 SPACA9 SPACDR SPADH SPAG1 SPAG11A SPAG11B SPAG16 SPAG17
SPAG4 SPAG5 SPAG6 SPAG7 SPAG8 SPAG9 SPAM1 SPANXA1 SPANXA2 SPANXB1 SPANXC SPANXD SPANXN1 SPANXN2 SPANXN3 SPANXN4 SPANXN5 SPARC SPARCL1 SPART SPAST SPATA1 SPATA12 SPATA13 SPATA16
SPATA17 SPATA18 SPATA19 SPATA2 SPATA20 SPATA21 SPATA22 SPATA24 SPATA25 SPATA2L SPATA3 SPATA31G1 SPATA32 SPATA33 SPATA4 SPATA45 SPATA46 SPATA6 SPATA6L SPATA7 SPATC1 SPATC1L SPATS1 SPATS2 SPATS2L
SPC24 SPC25 SPCS2 SPCS3 SPDEF SPDL1 SPDYA SPDYC SPDYE1 SPDYE10 SPDYE11 SPDYE12 SPDYE13 SPDYE14 SPDYE15 SPDYE16 SPDYE17 SPDYE18 SPDYE2 SPDYE21 SPDYE2B SPDYE3 SPDYE4 SPDYE5 SPDYE6
SPDYE8 SPDYE9 SPECC1 SPECC1L SPEF1 SPEF2 SPEG SPEGNB SPEN SPG11 SPG21 SPG7 SPHK1 SPHK2 SPHKAP SPI1 SPIB SPIC SPICE1 SPIDR SPIN1 SPIN2A SPIN2B SPIN3 SPIN4
SPINDOC SPINK13 SPINK4 SPINK7 SPINK9 SPINT1 SPINT2 SPIRE1 SPIRE2 SPMAP1 SPMAP2 SPMAP2L SPMIP1 SPMIP10 SPMIP11 SPMIP2 SPMIP3 SPMIP4 SPMIP5 SPMIP6 SPMIP7 SPMIP8 SPMIP9 SPO11 SPOCD1
SPOCK1 SPOCK3 SPON2 SPOP SPOPL SPOUT1 SPP2 SPR SPRED1 SPRED2 SPRED3 SPRING1 SPRN SPRR1A SPRR1B SPRR2A SPRR2B SPRR2D SPRR2E SPRR2F SPRR2G SPRR3 SPRR4 SPRR5 SPRTN
SPRY1 SPRY4 SPRYD3 SPRYD4 SPRYD7 SPSB1 SPSB2 SPSB3 SPSB4 SPTA1 SPTAN1 SPTB SPTBN1 SPTBN2 SPTBN4 SPTBN5 SPTLC3 SPTY2D1 SPX SPZ1 SQLE SQOR SQSTM1 SRA1 SRARP
SRBD1 SRC SRCAP SRCIN1 SREBF1 SREBF2 SREK1 SREK1IP1 SRF SRFBP1 SRGAP1 SRGAP2 SRGAP2B SRGAP2C SRGAP3 SRI SRL SRM SRMS SRP14 SRP19 SRP54 SRP68 SRP72 SRP9
SRPK1 SRPK2 SRPK3 SRPRA SRPX2 SRR SRRD SRRM1 SRRM2 SRRM3 SRRM4 SRRM5 SRRT SRSF1 SRSF10 SRSF11 SRSF12 SRSF2 SRSF3 SRSF4 SRSF5 SRSF6 SRSF7 SRSF8 SRSF9
SRXN1 SRY SS18 SS18L1 SS18L2 SSB SSBP1 SSBP2 SSBP3 SSBP4 SSC5D SSH1 SSH2 SSH3 SSMEM1 SSNA1 SSR2 SSRP1 SSU72 SSU72L1 SSU72L2 SSU72L3 SSU72L4 SSU72L5 SSU72L6
SSUH2 SSX1 SSX2 SSX2B SSX2IP SSX3 SSX4 SSX4B SSX5 SSX7 ST13 ST18 ST20-MTHFS ST3GAL1 ST3GAL3 ST3GAL4 ST3GAL5 ST3GAL6 ST6GAL1 ST6GAL2 ST6GALNAC1 ST6GALNAC2 ST6GALNAC3 ST6GALNAC4 ST6GALNAC5
ST6GALNAC6 ST7 ST7L ST8SIA1 ST8SIA3 ST8SIA6 STAB2 STAC STAC2 STAC3 STAG1 STAG2 STAG3 STAM STAM2 STAMBP STAMBPL1 STAP1 STAP2 STAR STARD10 STARD13 STARD4 STARD5 STARD6
STARD7 STARD8 STARD9 STAT1 STAT2 STAT3 STAT4 STAT5A STAT5B STAT6 STAU1 STAU2 STBD1 STC1 STC2 STEAP2 STEEP1 STH STIL STIM1 STIM2 STIMATE STIMATE-MUSTN1 STING1 STIP1
STK10 STK11 STK11IP STK16 STK17B STK24 STK25 STK26 STK3 STK31 STK32A STK32B STK32C STK33 STK35 STK36 STK38 STK38L STK39 STK4 STKLD1 STMN1 STMN2 STMN3 STMN4
STMND1 STMP1 STN1 STOML1 STOML2 STON1 STON1-GTF2A1L STON2 STOX1 STOX2 STPG1 STPG2 STPG3 STPG4 STRA8 STRADA STRADB STRAP STRBP STRC STRIP1 STRIP2 STRN STRN3 STRN4
STUB1 STX10 STX11 STX12 STX16 STX17 STX18 STX19 STX1A STX1B STX2 STX3 STX4 STX5 STX7 STX8 STXBP1 STXBP2 STXBP3 STXBP4 STXBP5 STXBP5L STXBP6 STYK1 STYX
STYXL1 STYXL2 SUB1 SUCLA2 SUCLG1 SUCLG2 SUDS3 SUFU SUGCT SUGP1 SUGP2 SUGT1 SULF1 SULF2 SULT1A1 SULT1A2 SULT1A3 SULT1A4 SULT1B1 SULT1C2 SULT1C3 SULT1C4 SULT1E1 SULT2A1 SULT2B1
SULT4A1 SULT6B1 SUMF1 SUMF2 SUMO1 SUMO2 SUMO3 SUMO4 SUN1 SUN2 SUN3 SUN5 SUOX SUPT16H SUPT20H SUPT20HL1 SUPT20HL2 SUPT3H SUPT4H1 SUPT5H SUPT6H SUPT7L SUPV3L1 SURF2 SURF6
SUSD1 SUSD4 SUSD5 SUV39H1 SUV39H2 SUZ12 SVBP SVEP1 SVIL SVIP SWAP70 SWI5 SWSAP1 SWT1 SYAP1 SYBU SYCE1 SYCE1L SYCE2 SYCE3 SYCN SYCP1 SYCP2 SYCP2L SYCP3
SYDE1 SYDE2 SYF2 SYK SYMPK SYN1 SYN2 SYN3 SYNC SYNCRIP SYNDIG1L SYNE1 SYNE2 SYNE3 SYNE4 SYNGAP1 SYNGR2 SYNGR3 SYNGR4 SYNJ1 SYNJ2 SYNJ2BP-COX16 SYNM SYNPO SYNPO2
SYNPO2L SYNPR SYNRG SYSRN SYT1 SYT11 SYT12 SYT13 SYT14 SYT15 SYT15B SYT16 SYT17 SYT4 SYT5 SYT6 SYT7 SYTL1 SYTL2 SYTL3 SYTL4 SYTL5 SZRD1 SZT2 TAB1
TAB2 TAB3 TACC1 TACC2 TACC3 TACO1 TADA1 TADA2A TADA2B TADA3 TAF1 TAF10 TAF11 TAF11L10 TAF11L11 TAF11L12 TAF11L13 TAF11L14 TAF11L2 TAF11L3 TAF11L4 TAF11L5 TAF11L6 TAF11L7 TAF11L8
TAF11L9 TAF12 TAF13 TAF15 TAF1A TAF1B TAF1C TAF1D TAF1L TAF2 TAF3 TAF4 TAF4B TAF5 TAF5L TAF6 TAF6L TAF7 TAF7L TAF8 TAF9 TAF9B TAFA2 TAFA4 TAFA5
TAFAZZIN TAGAP TAGLN TAGLN2 TAGLN3 TAL1 TAL2 TALDO1 TAMALIN TAMM41 TANC1 TANC2 TANGO2 TANK TAOK1 TAOK2 TAOK3 TAP1 TAPBP TAPBPL TARBP1 TARBP2 TARDBP TARP TARS1
TARS2 TARS3 TAS1R1 TAS2R1 TASL TASOR TASOR2 TASP1 TAT TATDN1 TATDN2 TATDN3 TAX1BP1 TAX1BP3 TBATA TBC1D1 TBC1D10A TBC1D10B TBC1D10C TBC1D12 TBC1D13 TBC1D14 TBC1D15 TBC1D16 TBC1D17
TBC1D19 TBC1D2 TBC1D21 TBC1D22A TBC1D22B TBC1D23 TBC1D24 TBC1D25 TBC1D26 TBC1D28 TBC1D2B TBC1D30 TBC1D31 TBC1D32 TBC1D3B TBC1D3I TBC1D4 TBC1D5 TBC1D7 TBC1D8 TBC1D8B TBC1D9 TBC1D9B TBCA TBCB
TBCC TBCCD1 TBCD TBCE TBCEL TBCEL-TECTA TBCK TBK1 TBKBP1 TBL1X TBL1XR1 TBL1Y TBL2 TBL3 TBP TBPL1 TBPL2 TBR1 TBX1 TBX10 TBX15 TBX18 TBX19 TBX2 TBX20
TBX21 TBX22 TBX3 TBX4 TBX5 TBX6 TBXAS1 TBXT TC2N TCAF1 TCAF2 TCAF2C TCAIM TCAP TCEA1 TCEA2 TCEA3 TCEAL1 TCEAL2 TCEAL3 TCEAL4 TCEAL5 TCEAL6 TCEAL7 TCEAL8
TCEAL9 TCEANC TCEANC2 TCERG1 TCERG1L TCF12 TCF15 TCF19 TCF20 TCF21 TCF23 TCF24 TCF25 TCF3 TCF4 TCF7 TCF7L1 TCF7L2 TCFL5 TCHH TCHHL1 TCHP TCIM TCIRG1 TCL1A
TCL1B TCN2 TCOF1 TCP1 TCP10L TCP11 TCP11L1 TCP11L2 TCP11X1 TCP11X2 TCTN1 TCTN2 TCTN3 TDG TDO2 TDP1 TDP2 TDRD1 TDRD10 TDRD12 TDRD15 TDRD3 TDRD5 TDRD6 TDRD7
TDRD9 TDRKH TDRP TEAD1 TEAD2 TEAD3 TEAD4 TEC TECPR1 TECPR2 TECRL TEDC1 TEDC2 TEF TEFM TEKT1 TEKT2 TEKT3 TEKT4 TEKT5 TEKTIP1 TEKTL1 TELO2 TEN1 TENM2
TENM3 TENM4 TENT2 TENT4A TENT4B TENT5A TENT5B TENT5C TENT5D TEP1 TEPSIN TERB1 TERB2 TERF1 TERF2 TERF2IP TES TESC TESK1 TESK2 TESMIN TESPA1 TET1 TET2 TET3
TEX10 TEX11 TEX12 TEX13A TEX13B TEX13C TEX13D TEX14 TEX15 TEX19 TEX2 TEX22 TEX26 TEX264 TEX30 TEX35 TEX36 TEX38 TEX44 TEX46 TEX47 TEX48 TEX51 TEX52 TEX53
TEX54 TEX55 TEX9 TF TFAM TFAP2A TFAP2B TFAP2C TFAP2D TFAP2E TFAP4 TFB1M TFB2M TFCP2 TFCP2L1 TFDP1 TFDP2 TFDP3 TFE3 TFEB TFEC TFF3 TFG TFIP11 TFPI2
TFPT TFRC TG TGDS TGFB1I1 TGFBI TGFBR1 TGFBRAP1 TGIF1 TGIF2 TGIF2LX TGIF2LY TGM1 TGM2 TGM3 TGM4 TGM5 TGM6 TGM7 TGS1 TH THADA THAP1 THAP10 THAP11
THAP2 THAP3 THAP4 THAP5 THAP6 THAP7 THAP8 THAP9 THBS3 THBS4 THEM4 THEM5 THEM6 THEMIS THEMIS2 THG1L THNSL1 THNSL2 THOC1 THOC2 THOC3 THOC5 THOC6 THOC7 THOP1
THRA THRAP3 THRB THRSP THSD8 THTPA THUMPD1 THUMPD2 THUMPD3 THY1 THYN1 TIA1 TIAL1 TIAM1 TIAM2 TICAM1 TICAM2 TICRR TIE1 TIFA TIFAB TIGAR TIGD1 TIGD2 TIGD3
TIGD4 TIGD5 TIGD6 TIGD7 TIMCC TIMELESS TIMM10 TIMM10B TIMM13 TIMM17B TIMM21 TIMM29 TIMM44 TIMM50 TIMM8A TIMM8B TIMM9 TIMMDC1 TIMP1 TIMP2 TINAG TINAGL1 TINCR TINF2 TIPARP
TIPE1 TIPE2 TIPE3 TIPIN TIPRL TIRAP TJAP1 TJP1 TJP2 TJP3 TK1 TK2 TKFC TKT TKTL1 TKTL2 TLCD1 TLCD3A TLCD3B TLCD4-RWDD3 TLDC2 TLE1 TLE2 TLE3 TLE4
TLE5 TLE6 TLE7 TLK1 TLK2 TLL1 TLN1 TLN2 TLNRD1 TLR1 TLR10 TLR2 TLR3 TLR4 TLR5 TLX1 TLX2 TLX3 TM2D2 TM2D3 TM4SF19 TM4SF20 TM6SF1 TM7SF3 TM9SF1
TM9SF2 TMA16 TMA7 TMA7B TMBIM1 TMBIM4 TMBIM6 TMCC1 TMCC3 TMCO5A TMCO6 TMED1 TMED2 TMED3 TMED4 TMED5 TMED7 TMED7-TICAM2 TMED8 TMEM101 TMEM102 TMEM106B TMEM106C TMEM107 TMEM108
TMEM116 TMEM119 TMEM120A TMEM120B TMEM123 TMEM125 TMEM130 TMEM131 TMEM132A TMEM138 TMEM143 TMEM144 TMEM145 TMEM150A TMEM154 TMEM156 TMEM161A TMEM167B TMEM168 TMEM169 TMEM177 TMEM178A TMEM179 TMEM182 TMEM187
TMEM196 TMEM202 TMEM205 TMEM209 TMEM213 TMEM214 TMEM216 TMEM217 TMEM218 TMEM219 TMEM231 TMEM232 TMEM240 TMEM243 TMEM25 TMEM250 TMEM256 TMEM259 TMEM260 TMEM263 TMEM272 TMEM276 TMEM276-ZFTRAF1 TMEM37 TMEM38B
TMEM44 TMEM52 TMEM52B TMEM53 TMEM59 TMEM59L TMEM62 TMEM63A TMEM63C TMEM64 TMEM67 TMEM68 TMEM70 TMEM71 TMEM72 TMEM79 TMEM80 TMEM87A TMEM91 TMEM94 TMEM95 TMF1 TMIE TMIGD1 TMIGD2
TMLHE TMOD1 TMOD2 TMOD3 TMOD4 TMPO TMPPE TMPRSS11D TMPRSS12 TMPRSS13 TMPRSS15 TMPRSS2 TMPRSS4 TMPRSS5 TMPRSS6 TMPRSS7 TMSB10 TMSB15A TMSB15B TMSB15C TMSB4X TMSB4Y TMT1B TMTC4 TMUB1
TMUB2 TMX2 TMX3 TNC TNF TNFAIP1 TNFAIP2 TNFAIP3 TNFAIP8 TNFRSF11A TNFRSF12A TNFRSF13B TNFRSF14 TNFRSF17 TNFRSF4 TNFRSF8 TNFRSF9 TNFSF10 TNFSF11 TNFSF12 TNFSF12-TNFSF13 TNFSF13 TNFSF13B TNFSF14 TNFSF15
TNFSF18 TNFSF4 TNFSF9 TNIK TNIP1 TNIP2 TNIP3 TNK1 TNK2 TNKS TNKS2 TNNC1 TNNC2 TNNI1 TNNI2 TNNI3 TNNI3K TNNT1 TNNT2 TNNT3 TNP1 TNP2 TNPO1 TNPO2 TNPO3
TNR TNRC18 TNRC6A TNRC6B TNRC6C TNS1 TNS2 TNS3 TNS4 TNXB TOB1 TOB2 TOE1 TOGARAM1 TOGARAM2 TOLLIP TOM1 TOM1L1 TOM1L2 TOMM34 TOMM40 TOMM40L TOMM5 TOMM6 TOMM7
TOMT TONSL TOP1 TOP1MT TOP2A TOP2B TOP3A TOP3B TOP6BL TOPAZ1 TOPBP1 TOPORS TOR1A TOR1AIP1 TOR1AIP2 TOR1B TOR3A TOR4A TOX TOX2 TOX3 TOX4 TP53 TP53AIP1 TP53BP1
TP53BP2 TP53I11 TP53I13 TP53I3 TP53INP1 TP53INP2 TP53RK TP53TG3 TP53TG3B TP53TG3C TP53TG3D TP53TG3E TP53TG3F TP53TG5 TP63 TP73 TPCN1 TPD52 TPD52L1 TPD52L2 TPD52L3 TPGS1 TPGS2 TPH1 TPH2
TPI1 TPK1 TPM1 TPM2 TPM3 TPM4 TPMT TPO TPP1 TPP2 TPPP TPPP2 TPPP3 TPR TPRA1 TPRG1 TPRG1L TPRKB TPRN TPRX1 TPRX2 TPSD1 TPST1 TPST2 TPT1
TPTEP2-CSNK1E TPX2 TRA2A TRA2B TRABD2A TRABD2B TRADD TRAF1 TRAF2 TRAF3 TRAF3IP2 TRAF3IP3 TRAF4 TRAF5 TRAF6 TRAF7 TRAFD1 TRAIP TRAJ1 TRAJ10 TRAJ11 TRAJ12 TRAJ13 TRAJ14 TRAJ16
TRAJ17 TRAJ18 TRAJ19 TRAJ2 TRAJ20 TRAJ21 TRAJ22 TRAJ23 TRAJ24 TRAJ25 TRAJ26 TRAJ27 TRAJ28 TRAJ29 TRAJ3 TRAJ30 TRAJ31 TRAJ32 TRAJ33 TRAJ34 TRAJ35 TRAJ36 TRAJ37 TRAJ38 TRAJ39
TRAJ4 TRAJ40 TRAJ41 TRAJ42 TRAJ43 TRAJ44 TRAJ45 TRAJ46 TRAJ47 TRAJ48 TRAJ49 TRAJ5 TRAJ50 TRAJ52 TRAJ53 TRAJ54 TRAJ56 TRAJ57 TRAJ58 TRAJ59 TRAJ6 TRAJ61 TRAJ7 TRAJ9 TRAK1
TRAK2 TRANK1 TRAP1 TRAPPC1 TRAPPC10 TRAPPC11 TRAPPC12 TRAPPC13 TRAPPC14 TRAPPC2 TRAPPC2B TRAPPC2L TRAPPC3 TRAPPC3L TRAPPC4 TRAPPC5 TRAPPC6A TRAPPC6B TRAPPC8 TRAPPC9 TRAT1 TRAV1-1 TRAV1-2 TRAV10 TRAV12-1
TRAV12-2 TRAV12-3 TRAV13-1 TRAV13-2 TRAV14DV4 TRAV16 TRAV17 TRAV18 TRAV19 TRAV2 TRAV20 TRAV21 TRAV22 TRAV23DV6 TRAV24 TRAV25 TRAV26-1 TRAV26-2 TRAV27 TRAV29DV5 TRAV3 TRAV30 TRAV34 TRAV36DV7 TRAV38-1
TRAV38-2DV8 TRAV39 TRAV4 TRAV40 TRAV41 TRAV5 TRAV6 TRAV7 TRAV8-1 TRAV8-2 TRAV8-3 TRAV8-4 TRAV8-6 TRAV8-7 TRAV9-1 TRAV9-2 TRBD1 TRBJ1-1 TRBJ1-2 TRBJ1-3 TRBJ1-4 TRBJ1-5 TRBJ1-6 TRBJ2-1 TRBJ2-2
TRBJ2-2P TRBJ2-3 TRBJ2-4 TRBJ2-5 TRBJ2-6 TRBJ2-7 TRBV10-1 TRBV10-2 TRBV10-3 TRBV11-1 TRBV11-3 TRBV12-3 TRBV12-4 TRBV12-5 TRBV13 TRBV14 TRBV15 TRBV16 TRBV17 TRBV18 TRBV19 TRBV2 TRBV20-1 TRBV20OR9-2 TRBV23-1
TRBV24-1 TRBV25-1 TRBV27 TRBV28 TRBV29-1 TRBV3-1 TRBV30 TRBV4-1 TRBV4-2 TRBV5-1 TRBV5-3 TRBV5-4 TRBV5-5 TRBV5-6 TRBV5-7 TRBV6-1 TRBV6-3 TRBV6-4 TRBV6-5 TRBV6-6 TRBV6-7 TRBV6-8 TRBV7-1 TRBV7-2 TRBV7-3
TRBV7-4 TRBV7-6 TRBV7-7 TRBV7-9 TRBV9 TRDD1 TRDD2 TRDD3 TRDJ1 TRDJ2 TRDJ3 TRDJ4 TRDMT1 TRDN TRDV1 TRDV2 TRDV3 TREH TRERF1 TREX2 TRGJ1 TRGJ2 TRGJP TRGJP1 TRGJP2
TRGV1 TRGV10 TRGV11 TRGV2 TRGV3 TRGV4 TRGV5 TRGV8 TRGV9 TRIAP1 TRIB1 TRIB3 TRIM10 TRIM11 TRIM13 TRIM14 TRIM15 TRIM16 TRIM17 TRIM2 TRIM21 TRIM22 TRIM23 TRIM24 TRIM25
TRIM26 TRIM27 TRIM28 TRIM29 TRIM3 TRIM31 TRIM32 TRIM33 TRIM34 TRIM35 TRIM36 TRIM37 TRIM38 TRIM39 TRIM39-RPP21 TRIM4 TRIM40 TRIM41 TRIM42 TRIM43 TRIM43B TRIM44 TRIM45 TRIM46 TRIM47
TRIM48 TRIM49 TRIM49B TRIM49C TRIM49D1 TRIM49D2 TRIM5 TRIM50 TRIM51 TRIM51G TRIM52 TRIM54 TRIM55 TRIM56 TRIM58 TRIM59 TRIM6 TRIM6-TRIM34 TRIM60 TRIM61 TRIM62 TRIM63 TRIM64 TRIM64B TRIM64C
TRIM65 TRIM66 TRIM67 TRIM68 TRIM69 TRIM7 TRIM71 TRIM72 TRIM73 TRIM74 TRIM75 TRIM77 TRIM8 TRIM9 TRIML1 TRIML2 TRIO TRIOBP TRIP10 TRIP11 TRIP12 TRIP13 TRIP4 TRIP6 TRIQK
TRIR TRIT1 TRMO TRMT1 TRMT10A TRMT10B TRMT10C TRMT11 TRMT112 TRMT13 TRMT1L TRMT2A TRMT2B TRMT44 TRMT5 TRMT6 TRMT61A TRMT61B TRMT9B TRMU TRNAU1AP TRNP1 TRNT1 TRO TROAP
TRPC3 TRPC4AP TRPC5OS TRPM1 TRPM2 TRPM3 TRPM4 TRPM6 TRPM7 TRPM8 TRPS1 TRPT1 TRPV2 TRPV6 TRRAP TRUB1 TRUB2 TSACC TSBP1 TSC1 TSC2 TSC22D1 TSC22D2 TSC22D3 TSC22D4
TSEN15 TSEN2 TSEN34 TSEN54 TSFM TSG101 TSGA10 TSGA10IP TSGA13 TSHR TSHZ1 TSHZ2 TSHZ3 TSKS TSLIG1 TSLIG2 TSLIG3A TSLIG3B TSLIG3C TSLP TSN TSNARE1 TSNAX TSNAXIP1 TSPAN11
TSPAN19 TSPAN3 TSPAN31 TSPO2 TSPOAP1 TSPY1 TSPY10 TSPY2 TSPY3 TSPY4 TSPY8 TSPY9 TSPYL1 TSPYL2 TSPYL4 TSPYL5 TSPYL6 TSR1 TSR2 TSR3 TSSC4 TSSK3 TSSK4 TSSK6 TST
TSTD1 TSTD2 TSTD3P TTBK1 TTBK2 TTC1 TTC12 TTC13 TTC14 TTC16 TTC17 TTC19 TTC21A TTC21B TTC22 TTC23 TTC23L TTC24 TTC27 TTC28 TTC29 TTC3 TTC31 TTC32 TTC33
TTC34 TTC36 TTC38 TTC39A TTC39B TTC39C TTC4 TTC5 TTC6 TTC7A TTC7B TTC8 TTC9 TTC9B TTC9C TTF1 TTF2 TTI1 TTI2 TTK TTL TTLL1 TTLL10 TTLL11 TTLL12
TTLL13 TTLL2 TTLL3 TTLL4 TTLL5 TTLL6 TTLL7 TTLL8 TTLL9 TTN TTPA TTPAL TTR TUB TUBA1A TUBA1B TUBA1C TUBA3C TUBA3D TUBA3E TUBA4A TUBA4B TUBA8 TUBAL3 TUBB
TUBB1 TUBB2A TUBB2B TUBB3 TUBB4A TUBB4B TUBB6 TUBB8 TUBB8B TUBD1 TUBE1 TUBG1 TUBG2 TUBGCP2 TUBGCP3 TUBGCP4 TUBGCP5 TUBGCP6 TUFM TUFT1 TULP1 TULP2 TULP3 TULP4 TUSC1
TUSC2 TUT1 TUT4 TUT7 TVP23A TVP23C-CDRT4 TWF1 TWF2 TWIST1 TWIST2 TWNK TXK TXLNA TXLNB TXLNG TXN TXN2 TXNDC11 TXNDC12 TXNDC15 TXNDC16 TXNDC17 TXNDC2 TXNDC5 TXNDC8
TXNDC9 TXNIP TXNL1 TXNL4A TXNL4B TXNRD1 TXNRD2 TXNRD3 TYK2 TYMP TYMS TYRO3 TYRP1 TYSND1 TYW2 TYW3 TYW5 TZMP1 U2AF1 U2AF1L4 U2AF2 U2SURP UACA UAP1 UAP1L1
UBA1 UBA2 UBA3 UBA5 UBA52 UBA6 UBAC1 UBAC2 UBALD1 UBALD2 UBAP1 UBAP1L UBAP2 UBAP2L UBASH3A UBASH3B UBB UBC UBD UBE2A UBE2B UBE2C UBE2D1 UBE2D2 UBE2D3
UBE2D4 UBE2E1 UBE2E2 UBE2E3 UBE2F UBE2G1 UBE2G2 UBE2H UBE2I UBE2J2 UBE2K UBE2L3 UBE2L5 UBE2L6 UBE2M UBE2N UBE2NL UBE2O UBE2Q1 UBE2Q2 UBE2QL1 UBE2R2 UBE2S UBE2T UBE2U
UBE2V1 UBE2V2 UBE2W UBE2Z UBE3A UBE3B UBE3C UBE3D UBE4A UBE4B UBFD1 UBL3 UBL4A UBL4B UBL5 UBL7 UBLCP1 UBN1 UBN2 UBOX5 UBP1 UBQLN1 UBQLN2 UBQLN3 UBQLN4
UBQLNL UBR1 UBR2 UBR3 UBR4 UBR5 UBR7 UBTD1 UBTD2 UBTF UBTFL1 UBXN1 UBXN10 UBXN11 UBXN2A UBXN2B UBXN4 UBXN6 UBXN7 UBXN8 UCHL1 UCHL3 UCHL5 UCK1 UCK2
UCKL1 UCP2 UCP3 UEVLD UFC1 UFD1 UFL1 UFM1 UFSP1 UFSP2 UGDH UGGT1 UGGT2 UGP2 UGT1A10 UGT1A6 UGT1A7 UGT2A1 UGT2B17 UGT2B28 UGT2B4 UGT2B7 UGT3A1 UGT3A2 UGT8
UHMK1 UHRF1 UHRF2 UIMC1 ULBP3 ULK1 ULK2 ULK3 ULK4 UMAD1 UMPS UNC119 UNC119B UNC13A UNC13B UNC13C UNC13D UNC45A UNC45B UNC5C UNC5CL UNC5D UNC80 UNCX UNG
UNK UNKL UPB1 UPF1 UPF2 UPF3A UPF3B UPK3B UPP1 UPP2 UPRT UQCC1 UQCC2 UQCC5 UQCC6 UQCRB UQCRC1 UQCRC2 UQCRFS1 UQCRH UQCRHL URAD URB1 URB2 URGCP
URGCP-MRPS24 URI1 URM1 UROC1 UROD UROS USB1 USE1 USF1 USF2 USF3 USH1C USH1G USH2A USHBP1 USO1 USP1 USP10 USP11 USP12 USP13 USP14 USP15 USP16 USP17L1
USP17L10 USP17L11 USP17L12 USP17L13 USP17L15 USP17L17 USP17L18 USP17L19 USP17L2 USP17L20 USP17L21 USP17L22 USP17L23 USP17L24 USP17L25 USP17L26 USP17L27 USP17L28 USP17L29 USP17L3 USP17L30 USP17L4 USP17L5 USP17L7 USP17L8
USP18 USP19 USP2 USP20 USP21 USP22 USP24 USP25 USP26 USP27X USP28 USP29 USP3 USP30 USP31 USP32 USP33 USP34 USP35 USP36 USP37 USP38 USP39 USP4 USP40
USP42 USP43 USP44 USP45 USP46 USP47 USP48 USP49 USP5 USP50 USP51 USP53 USP54 USP6 USP6NL USP7 USP8 USP9X USP9Y USPL1 UTF1 UTP11 UTP14A UTP14C UTP15
UTP18 UTP20 UTP23 UTP25 UTP3 UTP4 UTP6 UTRN UTS2 UTY UVRAG UVSSA UXS1 UXT VAC14 VAMP7 VAMP8 VAPB VARS1 VARS2 VASH1 VASH2 VASP VAT1 VAT1L
VAV1 VAV2 VAV3 VAX1 VAX2 VBP1 VCAN VCF1 VCF2 VCL VCP VCPIP1 VCPKMT VCX VCX2 VCX3A VCX3B VCY VCY1B VDAC1 VDAC2 VDAC3 VDR VEGFA VEGFB
VENTX VEPH1 VEZF1 VEZT VGLL1 VGLL2 VGLL3 VGLL4 VHL VHLL VIL1 VILL VIM VIP VIPAS39 VIPR2 VIRMA VIT VKORC1 VLDLR VMA12 VMA22 VMAC VMP1 VNN1
VNN2 VOPP1 VPREB1 VPREB3 VPS11 VPS13A VPS13B VPS13C VPS13D VPS16 VPS18 VPS25 VPS26A VPS26B VPS26C VPS28 VPS29 VPS33A VPS33B VPS35 VPS35L VPS36 VPS37A VPS37B VPS37C
VPS37D VPS39 VPS41 VPS45 VPS4A VPS4B VPS50 VPS51 VPS52 VPS53 VPS54 VPS72 VPS8 VPS9D1 VRK1 VRK2 VRK3 VRTN VSIG1 VSIG10 VSIG10L2 VSNL1 VSTM1 VSTM2B VSX1
VSX2 VTA1 VTCN1 VTI1A VTI1B VWA1 VWA2 VWA3A VWA3B VWA5A VWA5B1 VWA5B2 VWA8 VWCE VWDE VXN WAC WAPL WARS1 WARS2 WAS WASF1 WASF2 WASF3 WASH6P
WASHC1 WASHC2A WASHC2C WASHC3 WASHC4 WASHC5 WASL WBP11 WBP2 WBP2NL WBP4 WDCP WDFY1 WDFY2 WDFY3 WDFY4 WDHD1 WDPCP WDR1 WDR11 WDR12 WDR13 WDR17 WDR18 WDR19
WDR20 WDR24 WDR25 WDR26 WDR27 WDR3 WDR31 WDR33 WDR35 WDR36 WDR37 WDR38 WDR4 WDR41 WDR43 WDR44 WDR45 WDR45B WDR46 WDR47 WDR48 WDR49 WDR5 WDR53 WDR54
WDR55 WDR59 WDR5B WDR6 WDR62 WDR64 WDR7 WDR70 WDR72 WDR73 WDR74 WDR75 WDR76 WDR77 WDR81 WDR82 WDR83 WDR86 WDR87 WDR88 WDR89 WDR90 WDR91 WDR93 WDR97
WDSUB1 WDTC1 WEE1 WEE2 WFDC10B WFDC2 WFDC3 WFIKKN2 WFS1 WHAMM WHR1 WHRN WIF1 WIPF1 WIPF2 WIPF3 WIPI1 WIPI2 WIZ WLS WNK1 WNK2 WNK3 WNK4 WNT10A
WNT11 WNT16 WNT2B WNT3 WNT4 WNT7A WNT7B WNT9B WRAP53 WRAP73 WRN WRNIP1 WSB1 WSB2 WSCD1 WSCD2 WT1 WTAP WTIP WWC1 WWC2 WWC3 WWOX WWP1 WWP2
WWTR1 XAB2 XAF1 XAGE1A XAGE1B XAGE2 XAGE3 XAGE5 XBP1 XDH XIAP XIRP1 XIRP2 XNDC1N XPA XPC XPNPEP1 XPNPEP2 XPNPEP3 XPO1 XPO4 XPO5 XPO6 XPO7 XPOT
XRCC1 XRCC2 XRCC3 XRCC4 XRCC5 XRCC6 XRN1 XRN2 XRRA1 XTBD1 XXYLT1 XYLB XYLT1 XYLT2 YAE1 YAF2 YAP1 YARS1 YARS2 YBEY YBX1 YBX2 YBX3 YDJC YEATS2
YEATS4 YES1 YIF1A YIF1B YIPF2 YIPF3 YIPF4 YIPF7 YJEFN3 YJU2 YJU2B YKT6 YLPM1 YME1L1 YOD1 YPEL1 YPEL2 YPEL3 YPEL4 YPEL5 YRDC YTHDC1 YTHDC2 YTHDF1 YTHDF2
YTHDF3 YWHAB YWHAE YWHAG YWHAH YWHAQ YWHAZ YY1 YY1AP1 YY2 ZAP70 ZAR1 ZAR1L ZBBX ZBED1 ZBED11 ZBED2 ZBED3 ZBED4 ZBED5 ZBED6 ZBED8 ZBED8L ZBP1 ZBTB1
ZBTB10 ZBTB11 ZBTB12 ZBTB14 ZBTB16 ZBTB17 ZBTB18 ZBTB2 ZBTB20 ZBTB21 ZBTB22 ZBTB24 ZBTB25 ZBTB26 ZBTB3 ZBTB32 ZBTB33 ZBTB34 ZBTB35 ZBTB37 ZBTB38 ZBTB39 ZBTB4 ZBTB40 ZBTB41
ZBTB42 ZBTB43 ZBTB44 ZBTB45 ZBTB46 ZBTB47 ZBTB48 ZBTB49 ZBTB5 ZBTB6 ZBTB7A ZBTB7B ZBTB7C ZBTB8A ZBTB8B ZBTB9 ZC2HC1A ZC2HC1B ZC2HC1C ZC3H10 ZC3H11A ZC3H11B ZC3H11C ZC3H11D ZC3H12A
ZC3H12B ZC3H12C ZC3H12D ZC3H13 ZC3H14 ZC3H15 ZC3H18 ZC3H3 ZC3H4 ZC3H6 ZC3H7A ZC3H7B ZC3H8 ZC3HAV1 ZC3HAV1L ZC3HC1 ZC4H2 ZCCHC10 ZCCHC12 ZCCHC13 ZCCHC14 ZCCHC17 ZCCHC18 ZCCHC2 ZCCHC24
ZCCHC3 ZCCHC4 ZCCHC7 ZCCHC8 ZCCHC9 ZCRB1 ZCWPW1 ZCWPW2 ZDBF2 ZDHHC11B ZDHHC17 ZDHHC2 ZDHHC22 ZDHHC23 ZDHHC3 ZDHHC5 ZEB1 ZEB2 ZER1 ZFAND1 ZFAND2A ZFAND2B ZFAND3 ZFAND4 ZFAND5
ZFAND6 ZFAT ZFC3H1 ZFHX2 ZFHX3 ZFHX4 ZFP1 ZFP14 ZFP2 ZFP28 ZFP3 ZFP30 ZFP36 ZFP36L1 ZFP36L2 ZFP37 ZFP41 ZFP42 ZFP57 ZFP62 ZFP64 ZFP69 ZFP69B ZFP82 ZFP90
ZFP91 ZFP92 ZFPL1 ZFPM1 ZFPM2 ZFR ZFR2 ZFTA ZFTRAF1 ZFX ZFY ZFYVE1 ZFYVE16 ZFYVE19 ZFYVE21 ZFYVE26 ZFYVE28 ZFYVE9 ZGLP1 ZGPAT ZGRF1 ZHX1 ZHX1-C8orf76 ZHX2 ZHX3
ZIC1 ZIC2 ZIC3 ZIC4 ZIC5 ZIK1 ZIM2 ZIM3 ZKSCAN1 ZKSCAN2 ZKSCAN3 ZKSCAN4 ZKSCAN5 ZKSCAN7 ZKSCAN8 ZKSCAN8P1 ZMAT1 ZMAT2 ZMAT3 ZMAT4 ZMAT5 ZMIZ1 ZMIZ2 ZMYM1 ZMYM2
ZMYM3 ZMYM4 ZMYM5 ZMYM6 ZMYND10 ZMYND11 ZMYND12 ZMYND15 ZMYND19 ZMYND8 ZNF10 ZNF100 ZNF101 ZNF106 ZNF107 ZNF112 ZNF114 ZNF117 ZNF12 ZNF121 ZNF124 ZNF132 ZNF133 ZNF134 ZNF135
ZNF136 ZNF138 ZNF14 ZNF140 ZNF141 ZNF142 ZNF143 ZNF146 ZNF148 ZNF154 ZNF155 ZNF157 ZNF16 ZNF160 ZNF165 ZNF169 ZNF17 ZNF174 ZNF175 ZNF177 ZNF18 ZNF180 ZNF181 ZNF182 ZNF184
ZNF185 ZNF189 ZNF19 ZNF195 ZNF197 ZNF2 ZNF20 ZNF200 ZNF202 ZNF205 ZNF207 ZNF208 ZNF211 ZNF212 ZNF213 ZNF214 ZNF215 ZNF217 ZNF219 ZNF22 ZNF221 ZNF222 ZNF223 ZNF224 ZNF225
ZNF226 ZNF227 ZNF229 ZNF23 ZNF230 ZNF232 ZNF233 ZNF234 ZNF235 ZNF236 ZNF239 ZNF24 ZNF248 ZNF25 ZNF250 ZNF251 ZNF253 ZNF254 ZNF256 ZNF257 ZNF26 ZNF260 ZNF263 ZNF264 ZNF266
ZNF267 ZNF268 ZNF273 ZNF274 ZNF275 ZNF276 ZNF277 ZNF28 ZNF280A ZNF280B ZNF280C ZNF280D ZNF281 ZNF282 ZNF283 ZNF284 ZNF285 ZNF286A ZNF287 ZNF292 ZNF296 ZNF3 ZNF30 ZNF300 ZNF302
ZNF304 ZNF311 ZNF316 ZNF317 ZNF318 ZNF319 ZNF32 ZNF320 ZNF322 ZNF324 ZNF324B ZNF326 ZNF329 ZNF331 ZNF333 ZNF334 ZNF335 ZNF337 ZNF33A ZNF33B ZNF34 ZNF341 ZNF343 ZNF345 ZNF346
ZNF347 ZNF35 ZNF350 ZNF354A ZNF354B ZNF354C ZNF358 ZNF362 ZNF365 ZNF366 ZNF367 ZNF37A ZNF382 ZNF383 ZNF384 ZNF385A ZNF385B ZNF385C ZNF385D ZNF391 ZNF394 ZNF395 ZNF396 ZNF397 ZNF398
ZNF404 ZNF407 ZNF408 ZNF41 ZNF410 ZNF414 ZNF415 ZNF416 ZNF417 ZNF418 ZNF419 ZNF420 ZNF423 ZNF425 ZNF426 ZNF428 ZNF429 ZNF43 ZNF430 ZNF431 ZNF432 ZNF433 ZNF436 ZNF438 ZNF439
ZNF44 ZNF440 ZNF441 ZNF442 ZNF443 ZNF444 ZNF445 ZNF446 ZNF449 ZNF45 ZNF451 ZNF454 ZNF460 ZNF461 ZNF462 ZNF467 ZNF468 ZNF469 ZNF470 ZNF471 ZNF473 ZNF474 ZNF475 ZNF479 ZNF48
ZNF480 ZNF483 ZNF484 ZNF485 ZNF486 ZNF487 ZNF488 ZNF490 ZNF491 ZNF492 ZNF493 ZNF496 ZNF497 ZNF500 ZNF501 ZNF502 ZNF503 ZNF506 ZNF507 ZNF510 ZNF511 ZNF512 ZNF512B ZNF513 ZNF514
ZNF516 ZNF517 ZNF518A ZNF518B ZNF519 ZNF521 ZNF524 ZNF525 ZNF526 ZNF527 ZNF528 ZNF529 ZNF530 ZNF532 ZNF534 ZNF536 ZNF540 ZNF541 ZNF543 ZNF544 ZNF546 ZNF547 ZNF548 ZNF549 ZNF550
ZNF551 ZNF552 ZNF554 ZNF555 ZNF556 ZNF557 ZNF558 ZNF559 ZNF559-ZNF177 ZNF560 ZNF561 ZNF562 ZNF563 ZNF564 ZNF565 ZNF566 ZNF567 ZNF568 ZNF569 ZNF57 ZNF570 ZNF571 ZNF572 ZNF573 ZNF574
ZNF575 ZNF576 ZNF577 ZNF578 ZNF579 ZNF580 ZNF581 ZNF582 ZNF583 ZNF584 ZNF585A ZNF585B ZNF586 ZNF587 ZNF587B ZNF589 ZNF592 ZNF593 ZNF593OS ZNF594 ZNF595 ZNF596 ZNF597 ZNF598 ZNF599
ZNF600 ZNF605 ZNF606 ZNF607 ZNF608 ZNF609 ZNF610 ZNF611 ZNF613 ZNF614 ZNF615 ZNF616 ZNF618 ZNF619 ZNF620 ZNF621 ZNF622 ZNF623 ZNF624 ZNF625 ZNF626 ZNF627 ZNF628 ZNF629 ZNF630
ZNF638 ZNF639 ZNF641 ZNF644 ZNF646 ZNF648 ZNF649 ZNF652 ZNF653 ZNF654 ZNF655 ZNF658 ZNF66 ZNF660 ZNF662 ZNF664 ZNF665 ZNF667 ZNF668 ZNF669 ZNF670 ZNF671 ZNF672 ZNF674 ZNF675
ZNF676 ZNF677 ZNF678 ZNF679 ZNF680 ZNF681 ZNF682 ZNF683 ZNF684 ZNF687 ZNF688 ZNF689 ZNF69 ZNF691 ZNF692 ZNF695 ZNF696 ZNF697 ZNF699 ZNF7 ZNF70 ZNF700 ZNF701 ZNF703 ZNF704
ZNF705A ZNF705B ZNF705D ZNF705G ZNF706 ZNF707 ZNF708 ZNF709 ZNF71 ZNF710 ZNF711 ZNF713 ZNF714 ZNF716 ZNF717 ZNF718 ZNF721 ZNF722 ZNF723 ZNF724 ZNF726 ZNF727 ZNF728 ZNF729 ZNF730
ZNF732 ZNF735 ZNF736 ZNF737 ZNF738 ZNF74 ZNF740 ZNF746 ZNF747 ZNF749 ZNF750 ZNF75A ZNF75D ZNF76 ZNF761 ZNF763 ZNF764 ZNF765 ZNF766 ZNF768 ZNF77 ZNF770 ZNF771 ZNF772 ZNF773
ZNF774 ZNF775 ZNF776 ZNF777 ZNF778 ZNF780A ZNF780B ZNF782 ZNF783 ZNF784 ZNF785 ZNF786 ZNF787 ZNF789 ZNF79 ZNF790 ZNF791 ZNF792 ZNF793 ZNF799 ZNF8 ZNF80 ZNF800 ZNF804A ZNF804B
ZNF805 ZNF808 ZNF81 ZNF813 ZNF814 ZNF816 ZNF816-ZNF321P ZNF821 ZNF823 ZNF827 ZNF829 ZNF83 ZNF830 ZNF831 ZNF835 ZNF836 ZNF837 ZNF839 ZNF84 ZNF841 ZNF843 ZNF844 ZNF845 ZNF846 ZNF85
ZNF850 ZNF852 ZNF853 ZNF860 ZNF862 ZNF865 ZNF875 ZNF878 ZNF879 ZNF880 ZNF883 ZNF888 ZNF891 ZNF892 ZNF90 ZNF91 ZNF92 ZNF93 ZNF98 ZNF99 ZNFX1 ZNG1A ZNG1B ZNG1C ZNG1E
ZNG1F ZNHIT1 ZNHIT2 ZNHIT3 ZNHIT6 ZNRD2 ZNRF1 ZNRF2 ZPBP ZPR1 ZRANB1 ZRANB2 ZRANB3 ZRSR2 ZSCAN1 ZSCAN10 ZSCAN12 ZSCAN16 ZSCAN18 ZSCAN2 ZSCAN20 ZSCAN21 ZSCAN22 ZSCAN23 ZSCAN25
ZSCAN26 ZSCAN29 ZSCAN30 ZSCAN31 ZSCAN32 ZSCAN4 ZSCAN5A ZSCAN5B ZSCAN5C ZSCAN9 ZSWIM1 ZSWIM2 ZSWIM3 ZSWIM4 ZSWIM5 ZSWIM6 ZSWIM7 ZSWIM8 ZSWIM9 ZUP1 ZW10 ZWILCH ZWINT ZXDA ZXDB
ZXDC ZYG11A ZYG11B ZYX ZZZ3

Gene class: Predicted intracellular proteins
